postsynaptic specialization organization
Bos taurus, Gene Ontology annotations

A process that results in the assembly, arrangement of constituent parts, or disassembly of a postsynaptic specialization, a structure that lies adjacent to the cytoplasmic face of the postsynaptic membrane.

Identifier: GO:0099084
Synonyms: post synaptic specialization organization; post-synaptic specialization organization; postsynaptic specialization organisation
Parent terms: is a organelle organization; part of postsynapse organization
Child terms with annotated genes: postsynaptic density organization (15); postsynaptic specialization assembly (10)
Aspect: biological process
Evidence codes: IBA biological aspect of ancestor; IEA electronic annotation

Genes annotated directly (3):
- CNKSR2 (connector enhancer of kinase suppressor of Ras 2): involved in, IBA; IEA
- INSYN1 (inhibitory synaptic factor 1): involved in, IEA
- MYO9A (myosin IXA): involved in, IEA

Further genes annotated to more specific terms (18):
ZDHHC12 PRICKLE1 TMEM108 CRK NTNG2 C1QL3 DLG2 SYNGAP1 CNTNAP1 MPP2 CRKL NLGN2 NRXN1 C1QL2 RAPSN CSMD2 RELN SHANK1
